protein binding (part 4 of 11)
Saccharomyces cerevisiae S288C, Gene Ontology annotations

Binding to a protein.

Identifier: GO:0005515
Synonyms: protein amino acid binding
Parent terms: is a binding
Child terms with annotated genes: SNARE binding (37); G-protein alpha-subunit binding (3); signaling receptor binding (3); calmodulin binding (14); profilin binding (2); cytoskeletal protein binding (114); transcription factor binding (73); enzyme binding (183); protein domain specific binding (19); clathrin binding (15); cyclin binding (6); heat shock protein binding (25); translation initiation factor binding (28); G-protein beta-subunit binding (4); G-protein gamma-subunit binding (1); ubiquitin-like protein binding (54); GTPase activating protein binding (2); histone binding (41); identical protein binding (197); ATP-dependent protein binding (1); phosphatidylinositol 3-kinase binding (1); transmembrane transporter binding (1); dynein light chain binding (1); dynein heavy chain binding (1); dynein intermediate chain binding (2); protein dimerization activity (75); calcium-dependent protein binding (1); cell adhesion molecule binding (4); protein kinase A binding (1); protein-folding chaperone binding (33); phosphoprotein binding (13); misfolded protein binding (12); dynein light intermediate chain binding (1); importin-alpha family protein binding (2); translation elongation factor binding (10); proline-rich region binding (1); scaffold protein binding (3); cullin family protein binding (4); modification-dependent protein binding (16); cargo receptor ligand activity (1); splicing factor binding (2)
Aspect: molecular function
Evidence codes: IDA direct assay; IPI physical interaction

Genes annotated directly, continued:
- RNR2: enables, IPI with RNR1 PMID:10716984; IPI with RNR4 PMID:10716984; IPI with RNR4 PMID:11526233; IPI with RNR4 PMID:16429126; 6 more
- SPC1: enables, IPI with SEC11 PMID:16093310; IPI with SPC2 PMID:18467557; IPI with SPC2 PMID:37968396; IPI with SEC11 PMID:9148931; 1 more
- PSR1: enables, IPI with WHI2 PMID:11805837; IPI with WHI2 PMID:12090248; IPI with WHI2 PMID:18719252; IPI with WHI2 PMID:37968396
- PSF2: enables, IPI with SLD5 PMID:14690591; IPI with PSF3 PMID:14690591; IPI with PSF1 PMID:14690591; IPI with SLD5 PMID:16990792; 5 more
- YPT11: enables, IPI with YIP3 PMID:11785952; IPI with YIP4 PMID:11943201
- SPP382: enables, IPI with NTR2 PMID:10688190; IPI with NTR2 PMID:14690591; IPI with CWC23 PMID:14690591; IPI with PRP43 PMID:14690591; 14 more
- MRF1 (Mrf1p): enables, IPI with MTQ1 PMID:16321977
- ZIP1: enables, IPI with CST9 PMID:10943844
- PXA1: enables, IPI with ARF1 PMID:23831759; IPI with PXA2 PMID:8876235
- NUG1: enables, IPI with RPF2 PMID:16429126; IPI with NOP4 PMID:16429126; IPI with LOC1 PMID:16429126; IPI with CGR1 PMID:16429126; 12 more
- NUP170: enables, IPI with NUP53 PMID:16429126; IPI with NUP57 PMID:17418788; IPI with NUP157 PMID:21784248; IPI with NUP145 PMID:21784248; 9 more
- RPT1: enables, IPI with UBR1 PMID:10688918; IPI with RPN1 PMID:10688918; IPI with RPN1 PMID:11742986; IPI with RPT2 PMID:11742986; 65 more
- ERP5: enables, IPI with ERV25 PMID:16429126; IPI with ERV25 PMID:18467557; IPI with ERV25 PMID:37968396
- PEX13: enables, IPI with PEX14 (occurs in peroxisome) PMID:10087260; IPI with PEX5 PMID:11071920; IPI with PEX5 PMID:11101511; IPI with PEX5 PMID:12453410; 27 more
- TEF1: enables, IPI with EFB1 PMID:16429126; IPI with FAR8 PMID:16429126; IPI with BUD27 PMID:17612295; IPI with EFB1 PMID:17704259; 3 more
- RRP1 (Rrp1p): enables, IPI with NOC2 PMID:25877921; IPI with NOC2 PMID:37968396
- CDC4: enables, IPI with SKP1 PMID:10688190; IPI with CIC1 PMID:11500370; IPI with SKP1 PMID:11805837; IPI with SKP1 PMID:14747994; 16 more
- RNR1: enables, IPI with RNR2 PMID:10716984; IPI with RNR4 PMID:10716984; IPI with SML1 PMID:16317005; IPI with RNR2 PMID:16537480; 7 more
- SMX3: enables, IPI with SMD2 PMID:10688190; IPI with SME1 PMID:10688190; IPI with SMD2 PMID:18719252; IPI with SME1 PMID:18719252; 3 more
- RPN8: enables, IPI with RPN11 PMID:10688190; IPI with RPN12 PMID:11595789; IPI with RPN11 PMID:11595789; IPI with RPN11 PMID:11742986; 25 more
- CMK2: enables, IPI with CMD1 PMID:11805837; IPI with CMD1 PMID:37968396
- SPB4: enables, IPI with EBP2 PMID:25877921; IPI with EBP2 PMID:37968396
- AMS1: enables, IPI with APE1 PMID:11805837; IPI with APE1 PMID:18719252; IPI with ATG34 PMID:18719252; IPI with ATG34 PMID:25281559; 1 more
- RVB2: enables, IPI with RVB1 PMID:10787406; IPI with RVB1 PMID:11278922; IPI with RVB1 PMID:11283351; IPI with RVB1 PMID:11805837; 16 more
- RMD5: enables, IPI with VID30 PMID:16872538; IPI with FYV10 PMID:22044534; IPI with VID30 PMID:22645139; IPI with FYV10 PMID:37968396; 1 more
- ALG2: enables, IPI with ALG1 PMID:15044395
- CDC14: enables, IPI with SIC1 PMID:11274204; IPI with NET1 PMID:11274204; IPI with HSP42 PMID:11805826; IPI with GIC1 PMID:14734533; 44 more
- VPS45: enables, IPI with TLG1 PMID:10397773; IPI with PEP7 PMID:10978279; IPI with PEP7 PMID:12553664; IPI with TLG1 PMID:16429126; 7 more
- RLI1: enables, IPI with HCR1 PMID:11283351; IPI with SUP45 PMID:20062004; IPI with HCR1 PMID:20062004; IPI with UniProtKB:Q6Q7I0 PMID:20062004; 5 more
- MSI1: enables, IPI with RLF2 PMID:10688190; IPI with RLF2 PMID:11805837; IPI with CAC2 PMID:16429126; IPI with RLF2 PMID:16429126; 4 more
- ATG32: enables, IPI with ATG11 PMID:23559066; IPI with CKA1 PMID:23897086; IPI with ATG11 PMID:23897086
- NTC20: enables, IPI with SYF1 (occurs in spliceosomal complex) PMID:10688190; IPI with CLF1 (occurs in spliceosomal complex) PMID:10688190; IPI with SYF1 (occurs in spliceosomal complex) PMID:11283351; IPI with ISY1 (occurs in spliceosomal complex) PMID:11842115; 20 more
- SFB3: enables, IPI with SEC23 PMID:16429126; IPI with SEC23 PMID:18719252; IPI with SEC23 PMID:37968396
- SEC15: enables, IPI with EXO84 PMID:10688190; IPI with EXO84 PMID:14690591; IPI with EXO70 PMID:16249794; IPI with EXO70 PMID:16429126; 4 more
- PBA1: enables, IPI with ADD66 PMID:17707236; IPI with ADD66 PMID:21499243; IPI with UMP1 PMID:21499243; IPI with ADD66 PMID:22930756; 2 more
- POL12: enables, IPI with POL1 (occurs in alpha DNA polymerase:primase complex) PMID:16429126; IPI with STN1 PMID:16767082; IPI with POL1 (occurs in alpha DNA polymerase:primase complex) PMID:18719252; IPI with POL1 (occurs in alpha DNA polymerase:primase complex) PMID:37968396; 1 more
- HSH155 (U2 snRNP complex subunit HSH155): enables, IPI with YSF3 (occurs in U2 snRNP) PMID:15565172; IPI with RSE1 PMID:15565172; IPI with YSF3 (occurs in U2 snRNP) PMID:16314500; IPI with BUD13 PMID:16314500; 6 more
- ATP2 (F1F0 ATP synthase subunit beta): enables, IPI with INA17 (occurs in mitochondrion) PMID:24942160
- RRI1 (COP9 signalosome catalytic subunit RRI1): enables, IPI with CSI1 (occurs in COP9 signalosome) PMID:10688190; IPI with YJR084W (occurs in COP9 signalosome) PMID:12446563; IPI with CSI1 (occurs in COP9 signalosome) PMID:12446563; IPI with YJR084W (occurs in COP9 signalosome) PMID:12672462; 3 more
- BIR1: enables, IPI with SLI15 (occurs in kinetochore) PMID:12408861; IPI with SLI15 (occurs in kinetochore) PMID:19158380; IPI with IPL1 PMID:19158380; IPI with NBL1 PMID:19158380; 2 more
- TAH11: enables, IPI with MCM2 PMID:19896182; IPI with MCM7 PMID:19896182; IPI with MCM6 PMID:19896182; IPI with MCM2 PMID:23851460; 7 more
- PAC1: enables, IPI with KEL1 PMID:11087867; IPI with NNF1 PMID:11087867; IPI with RSC4 PMID:37968396
- RRD2: enables, IPI with PPH21 PMID:17550305
- SLM1: enables, IPI with SLM2 PMID:10688190; IPI with SLM2 PMID:31454312; IPI with SLM2 PMID:37968396
- MST27: enables, IPI with MST28 PMID:10688190; IPI with MST28 PMID:16093310; IPI with MST28 PMID:18719252; IPI with MST28 PMID:31454312
- YGP1: enables, IPI with UniProtKB:Q7TNK0 PMID:16120614
- TAF2: enables, IPI with TAF5 PMID:16429126; IPI with TAF1 PMID:16429126; IPI with TAF1 PMID:19278651; IPI with TAF1 PMID:21179020; 5 more
- KAR9: enables, IPI with MYO2 PMID:10984058
- APC5: enables, IPI with MND2 (occurs in anaphase-promoting complex) PMID:12477395; IPI with APC4 (occurs in anaphase-promoting complex) PMID:12477395; IPI with SWM1 (occurs in anaphase-promoting complex) PMID:12477395; IPI with MND2 (occurs in anaphase-promoting complex) PMID:12609981; 9 more
- RIM11: enables, IPI with IME1 PMID:10545448; IPI with IME1 PMID:10688190; IPI with NAP1 PMID:11805837; IPI with NAP1 PMID:16429126; 4 more
- VPS68: enables, IPI with VPS55 (occurs in endosome membrane) PMID:18216282; IPI with VPS55 (occurs in endosome membrane) PMID:18719252
- DAD1: enables, IPI with DUO1 (occurs in DASH complex; occurs in kinetochore) PMID:10688190; IPI with DUO1 (occurs in DASH complex; occurs in kinetochore) PMID:12408861; IPI with DAM1 (occurs in DASH complex; occurs in kinetochore; occurs in kinetochore) PMID:12408861; IPI with DAD4 (occurs in DASH complex; occurs in kinetochore) PMID:12408861; 7 more
- HBS1: enables, IPI with DOM34 PMID:11909951; IPI with DOM34 PMID:18719252; IPI with DOM34 PMID:21102444; IPI with DOM34 PMID:21623367
- NIP100: enables, IPI with ARP1 PMID:10688190; IPI with ARP1 PMID:16291862; IPI with JNM1 PMID:18245366; IPI with ARP1 PMID:18245366; 1 more
- ARP1: enables, IPI with NIP100 PMID:10688190; IPI with ARP10 PMID:10688190; IPI with NIP100 PMID:16291862; IPI with JNM1 PMID:16291862; 4 more
- LAG1: enables, IPI with LAC1 PMID:15692566; IPI with LIP1 PMID:15692566; IPI with LAC1 PMID:16093310; IPI with LAC1 PMID:18467557; 2 more
- MSH5 (MutS family protein MSH5): enables, IPI with MSH4 PMID:9374523
- SSK2: enables, IPI with SSK1 PMID:11805837; IPI with SSK1 PMID:16429126; IPI with SSK1 PMID:18467557; IPI with SLT2 PMID:20489023; 2 more
- SLP1: enables, IPI with EMP65 PMID:16429126; IPI with EMP65 PMID:26496610; IPI with EMP65 PMID:37968396
- CGI121: enables, IPI with BUD32 (occurs in EKC/KEOPS complex) PMID:11805837; IPI with BUD32 (occurs in EKC/KEOPS complex) PMID:16429126; IPI with BUD32 (occurs in EKC/KEOPS complex) PMID:16564010; IPI with BUD32 (occurs in EKC/KEOPS complex) PMID:16874308; 5 more
- DRS1: enables, IPI with NOP4 PMID:16429126; IPI with LOC1 PMID:16429126; IPI with EBP2 PMID:25877921; IPI with NOP4 PMID:25877921; 18 more
- SEC5 (exocyst subunit SEC5): enables, IPI with EXO84 (occurs in exocyst) PMID:10438536; IPI with SEC6 PMID:16429126; IPI with EXO84 (occurs in exocyst) PMID:16429126; IPI with SEC6 PMID:18467557; 3 more
- CFT1: enables, IPI with PAP1 PMID:16429126; IPI with MPE1 PMID:16429126; IPI with PAP1 PMID:22575652; IPI with MPE1 PMID:25135474; 4 more
- POP1: enables, IPI with POP7 PMID:11880623; IPI with POP4 (occurs in ribonuclease MRP complex) PMID:11880623; IPI with RPP1 PMID:11880623; IPI with SNM1 PMID:11880623; 24 more
- TRS23: enables, IPI with BET3 (occurs in TRAPP complex) PMID:11805826; IPI with BET3 (occurs in TRAPP complex) PMID:16429126; IPI with BET3 (occurs in TRAPP complex) PMID:17110339; IPI with BET3 (occurs in TRAPP complex) PMID:18585354; 3 more
- VID30: enables, IPI with GID7 PMID:11805837; IPI with GID7 PMID:16429126; IPI with GID8 PMID:16429126; IPI with VID28 PMID:16429126; 11 more
- YNR048W: enables, IPI with DNF3 PMID:19411703; IPI with DNF3 PMID:22791719; IPI with DNF3 PMID:37968396
- PWP1: enables, IPI with BRX1 PMID:11805837; IPI with BRX1 PMID:16429126; IPI with BRX1 PMID:18467557; IPI with BRX1 PMID:37968396
- EMC5: enables, IPI with SNA3 PMID:18467557; IPI with SOP4 PMID:18467557; IPI with TOM5 PMID:25313861; IPI with SNA3 PMID:28183979; 1 more
- MUM2: enables, IPI with IME4 PMID:10688190; IPI with VIR1 PMID:16429126; IPI with VIR1 PMID:18719252; IPI with IME4 (has input IME4) PMID:22685417; 2 more
- ISD11: enables, IPI with NFS1 PMID:16341089; IPI with NFS1 PMID:16341090; IPI with NFS1 PMID:16429126; IPI with NFS1 PMID:37968396
- HOC1 (alpha-1,6-mannosyltransferase): enables, IPI with MNN11 PMID:10037752; IPI with MNN10 PMID:10037752; IPI with ANP1 PMID:16429126; IPI with MNN11 PMID:16429126; 5 more
- YPT53: enables, IPI with YIF1 PMID:11943201
- SMI1: enables, IPI with TYS1 PMID:11410349; IPI with TYS1 PMID:16362369
- NUD1: enables, IPI with MPC54 PMID:10899120; IPI with SPO21 PMID:10899120; IPI with SPO21 PMID:11973299
- UFD2: enables, IPI with CDC48 PMID:11805837; IPI with RAD23 PMID:11805837; IPI with SHP1 PMID:11805837; IPI with RAD23 PMID:16401726; 6 more
- SPC29: enables, IPI with BBP1 PMID:10654940; IPI with KIP2 PMID:11087867; IPI with MLP2 PMID:16027220
- TAF12: enables, IPI with BDF1 PMID:10783167; IPI with TAF4 PMID:10788514; IPI with TAF10 (occurs in transcription factor TFIID complex) PMID:10788514; IPI with TAF4 PMID:11473260; 13 more
- RPT2: enables, IPI with RPT1 PMID:11742986; IPI with RPT1 PMID:16429126; IPI with RPN1 PMID:16429126; IPI with RPN11 PMID:16429126; 11 more
- CTK3: enables, IPI with CTK2 PMID:11118453; IPI with CTK1 PMID:11118453; IPI with CTK2 PMID:16429126; IPI with CTK1 PMID:16429126; 5 more
- TIM17: enables, IPI with TIM23 (occurs in mitochondrion) PMID:15797382; IPI with PAM18 PMID:15797382; IPI with TIM23 (occurs in mitochondrion) PMID:16107694; IPI with TIM23 (occurs in mitochondrion) PMID:16977310; 10 more
- SPC97: enables, IPI with TUB4 PMID:10688190; IPI with SPC98 PMID:10688190; IPI with TUB4 PMID:16429126; IPI with SPC98 PMID:16429126; 6 more
- SNN1: enables, IPI with BLI1 PMID:10688190; IPI with VAB2 PMID:11283351; IPI with BLI1 PMID:18719252; IPI with BLI1 PMID:23547030; 2 more
- YSH1: enables, IPI with YTH1 PMID:12626716; IPI with PTA1 PMID:16429126; IPI with YTH1 PMID:16429126; IPI with PTA1 PMID:19188448; 2 more
- CIA2: enables, IPI with CIA1 PMID:10688190; IPI with CIA1 PMID:11283351; IPI with CIA1 PMID:14690591; IPI with MET18 PMID:16429126; 6 more
- BCK1: enables, IPI with MYO3 PMID:11743162; IPI with MYO5 PMID:11743162; IPI with MYO5 PMID:14737190; IPI with MYO3 PMID:19841731; 3 more
- PRP22: enables, IPI with IMD3 PMID:16429126; IPI with IMD3 PMID:37070168
- POL3 (DNA-directed DNA polymerase delta POL3): enables, IPI with POL31 PMID:15173383; IPI with POL31 PMID:16429126; IPI with POL31 PMID:19966286; IPI with POL31 PMID:31582849; 1 more
- ELG1: enables, IPI with RFC4 (occurs in DNA replication factor C complex) PMID:11805837; IPI with RFC5 (occurs in DNA replication factor C complex) PMID:12909721; IPI with RFC4 (occurs in DNA replication factor C complex) PMID:12909721; IPI with RFC5 (occurs in DNA replication factor C complex) PMID:12912927; 14 more
- QCR2: enables, IPI with COR1 PMID:11283351; IPI with COR1 PMID:16429126; IPI with COR1 PMID:37968396
- NTR2: enables, IPI with SPP382 PMID:10688190; IPI with SPP382 PMID:14690591; IPI with SPP382 PMID:16357217; IPI with SPP382 PMID:16429126; 2 more
- ART5: enables, IPI with RSP5 PMID:16606443; IPI with RSP5 PMID:18976803; IPI with RSP5 PMID:20489023
- GLG1: enables, IPI with GSY2 PMID:18467557; IPI with GSY2 PMID:28183979; IPI with GSY2 PMID:37968396
- HSL7: enables, IPI with SWE1 PMID:11283351; IPI with SWE1 PMID:11805837; IPI with SWE1 PMID:20489023
- GPB2: enables, IPI with UniProtKB:P05132 PMID:16924114; IPI with TPK1 PMID:16924114; IPI with GPA2 PMID:16924114
- NOP58: enables, IPI with NOP1 (occurs in ribonucleoprotein complex) PMID:12150911; IPI with RRP5 (occurs in ribonucleoprotein complex) PMID:12150911; IPI with NOP1 (occurs in ribonucleoprotein complex) PMID:16429126; IPI with RRP5 (occurs in ribonucleoprotein complex) PMID:16429126; 6 more
- UTP25: enables, IPI with MPP10 PMID:20528918; IPI with SAS10 PMID:20528918; IPI with MPP10 PMID:20884785; IPI with UTP21 PMID:20884785; 11 more
- SNA3: enables, IPI with RSP5 PMID:16606443; IPI with EMC5 PMID:18467557; IPI with RSP5 PMID:20489023; IPI with EMC5 PMID:28183979
- PAM16: enables, IPI with TIM23 (occurs in mitochondrion) PMID:15797382; IPI with TIM23 (occurs in mitochondrion) PMID:16107694; IPI with TIM23 (occurs in mitochondrion) PMID:16977310; IPI with TIM17 PMID:16977310; 7 more
- BUB2: enables, IPI with GIC1 PMID:10688190; IPI with GIC1 PMID:14690591; IPI with GIC1 PMID:14734533; IPI with TEM1 PMID:14734533; 4 more
- NSG1: enables, IPI with HMG2 PMID:18467557; IPI with HMG2 PMID:37968396
- ORC5 (origin recognition complex subunit 5): enables, IPI with ORC2 PMID:16429126; IPI with ORC6 PMID:16429126; IPI with ORC4 PMID:16429126; IPI with ORC2 PMID:17825065; 8 more
- SEC10: enables, IPI with EXO84 (occurs in exocyst) PMID:10438536; IPI with EXO70 PMID:16249794; IPI with EXO70 PMID:16429126; IPI with SEC6 PMID:16429126; 9 more
- NTH1: enables, IPI with DCS1 PMID:10688190; IPI with DCS1 PMID:11283351; IPI with BMH2 PMID:11805826; IPI with BMH1 PMID:11805837; 8 more
- STD1: enables, IPI with SLA1 PMID:19841731
- IMP4: enables, IPI with MPP10 PMID:10409734; IPI with MPP10 PMID:12068309; IPI with ENP1 (occurs in ribonucleoprotein complex) PMID:12150911; IPI with ENP1 (occurs in ribonucleoprotein complex) PMID:12628929; 6 more
- UBA4: enables, IPI with URM1 PMID:10688190; IPI with URM1 PMID:18719252; IPI with URM1 PMID:19145231; IPI with NCS6 PMID:19145231; 3 more
- KAP114: enables, IPI with NAP1 PMID:16429126; IPI with GSP1 PMID:22562154; IPI with MMS21 PMID:22562154; IPI with NAP1 PMID:37968396
- MFM1: enables, IPI with MRS2 PMID:20653776; IPI with MRS2 PMID:37968396
- ART10: enables, IPI with RSP5 PMID:11805837; IPI with RSP5 PMID:16606443; IPI with RSP5 PMID:18719252; IPI with RSP5 PMID:20489023
- VPS36: enables, IPI with SNF8 PMID:10688190; IPI with SNF8 PMID:15329733; IPI with SNF8 PMID:15469844; IPI with VPS28 PMID:17215868; 8 more
- PEP3: enables, IPI with PEP5 (occurs in fungal-type vacuole; occurs in HOPS complex) PMID:10944212; IPI with VPS33 (occurs in fungal-type vacuole; occurs in HOPS complex) PMID:10944212; IPI with PEP5 (occurs in fungal-type vacuole; occurs in HOPS complex) PMID:10978279; IPI with PEP5 (occurs in fungal-type vacuole; occurs in HOPS complex) PMID:16429126; 5 more
- RRP46: enables, IPI with DIS3 PMID:12972615; IPI with SKI6 PMID:16429126; IPI with CSL4 PMID:16429126; IPI with DIS3 PMID:16429126; 16 more
- ASM4: enables, IPI with NDC1 PMID:10688190; IPI with NDC1 PMID:18467557; IPI with NUP192 PMID:21784248; IPI with NUP192 PMID:27194810; 1 more
- SKP2: enables, IPI with SKP1 PMID:11283351; IPI with SKP1 PMID:11805837; IPI with SKP1 PMID:14747994; IPI with SKP1 PMID:19882662; 1 more
- EST1: enables, IPI with MPS3 PMID:10688190; IPI with CDC13 PMID:10898792; IPI with EST2 PMID:16862158; IPI with MPS3 PMID:17245108; 2 more
- SMT3 (SUMO family protein SMT3): enables, IPI with SRS2 PMID:10688190; IPI with UBC9 PMID:10688190; IPI with UBC9 PMID:11283351; IPI with SGS1 PMID:17081974; 29 more
- GYP6: enables, IPI with TRS130 PMID:11805837; IPI with TRS130 PMID:37968396
- YPT6: enables, IPI with RIC1 PMID:10990452; IPI with GDI1 PMID:11785952; IPI with YIP3 PMID:11785952; IPI with GDI1 PMID:11805837; 6 more
- MLH1: enables, IPI with PMS1 (occurs in nucleus) PMID:10570173; IPI with MLH2 (occurs in nucleus) PMID:10570173; IPI with MLH3 (occurs in nucleus) PMID:10570173; IPI with PMS1 (occurs in nucleus) PMID:16429126; 8 more
- RPG1: enables, IPI with TIF34 PMID:11805837; IPI with PRT1 PMID:16429126; IPI with NIP1 PMID:16429126; IPI with TIF34 PMID:16429126; 11 more
- PGD1: enables, IPI with CYC8 PMID:10722672; IPI with TUP1 PMID:10722672
- PCC1: enables, IPI with CGI121 (occurs in EKC/KEOPS complex) PMID:16874308; IPI with CGI121 (occurs in EKC/KEOPS complex) PMID:20489023; IPI with CGI121 (occurs in EKC/KEOPS complex) PMID:37968396
- SCD5: enables, IPI with GLC7 PMID:10688190; IPI with GLC7 PMID:11805837; IPI with GLC7 PMID:20489023; IPI with GLC7 PMID:37968396
- MSC2: enables, IPI with ZRG17 PMID:11283351; IPI with ZRG17 PMID:16093310; IPI with ZRG17 PMID:18719252; IPI with ZRG17 PMID:37968396
- DRS2: enables, IPI with CDC50 PMID:15090616; IPI with CDC50 PMID:19411703; IPI with CDC50 PMID:22791719; IPI with CDC50 PMID:31243363; 1 more
- HHO1: enables, IPI with HTZ1 PMID:18467557; IPI with HTZ1 PMID:21179020
- RIC1: enables, IPI with RGP1 PMID:10990452; IPI with YPT6 PMID:10990452; IPI with YPT6 PMID:11805837; IPI with RGP1 PMID:16429126; 1 more
- DIG2: enables, IPI with STE12 PMID:10688190; IPI with DIG1 PMID:10688190; IPI with KSS1 PMID:11805837; IPI with DIG1 PMID:16429126; 9 more
- MAK21: enables, IPI with NOC2 PMID:11371346; IPI with NOC2 PMID:12446671; IPI with RPF2 PMID:16429126; IPI with NOP4 PMID:16429126; 30 more
- SEC1: enables, IPI with MSO1 PMID:37968396; IPI with MSO1 PMID:9207091
- SDH8: enables, IPI with SDH1 PMID:24954416
- VMA4: enables, IPI with RAV1 PMID:11283612; IPI with RAV1 PMID:16429126; IPI with VMA10 PMID:19081055; IPI with VMA10 PMID:23000382; 2 more
- VHS3: enables, IPI with CAB3 PMID:14690591; IPI with CAB3 PMID:16429126; IPI with PPZ1 PMID:18467557; IPI with CAB3 PMID:18467557; 9 more
- TOR1: enables, IPI with FPR1 PMID:12408816; IPI with KOG1 PMID:12408816; IPI with LST8 PMID:12408816; IPI with KOG1 PMID:14736892; 13 more
- ARG3: enables, IPI with CAR1 PMID:12679340
- DEF1: enables, IPI with RAD26 (occurs in chromatin) PMID:11859374; IPI with RPO21 (happens during DNA damage response) PMID:23993092; IPI with ELA1 (happens during DNA damage response) PMID:23993092
- SER1: enables, IPI with UBA1 PMID:11805837; IPI with UBA1 PMID:37968396
- MSB1: enables, IPI with SHO1 PMID:22623719
- TPK3: enables, IPI with BCY1 PMID:10688190; IPI with TPK2 PMID:11805837; IPI with BCY1 PMID:11805837; IPI with TPK2 PMID:16429126; 4 more
- RAS2: enables, IPI with LTE1 PMID:12782684; IPI with CDC25 PMID:21073870; IPI with UniProtKB:P04049 PMID:21457714; IPI with YCF1 PMID:23831759
- COG3: enables, IPI with COG1 (occurs in COG complex) PMID:12011112; IPI with COG2 (occurs in COG complex) PMID:12011112; IPI with COG6 (occurs in COG complex) PMID:12011112; IPI with SED5 (occurs in COG complex) PMID:12011112; 22 more
- USE1: enables, IPI with SEC20 PMID:12853481; IPI with UFE1 PMID:12853481; IPI with SEC20 PMID:16429126; IPI with UFE1 PMID:16429126; 7 more
- DCS1: enables, IPI with NTH1 PMID:10688190; IPI with NTH1 PMID:11283351; IPI with DCS2 PMID:16429126; IPI with DCS2 PMID:16729021; 4 more
- GIC2 (Gic2p): enables, IPI with CDC12 PMID:10688190; IPI with CDC12 PMID:14690591; IPI with CDC3 PMID:16371506; IPI with CDC11 PMID:16371506; 1 more
- CSI1: enables, IPI with CSN9 (occurs in COP9 signalosome) PMID:10688190; IPI with RRI1 (occurs in COP9 signalosome) PMID:10688190; IPI with CSN9 (occurs in COP9 signalosome) PMID:12446563; IPI with RRI1 (occurs in COP9 signalosome) PMID:12446563; 4 more
- BUR6: enables, IPI with NCB2 PMID:11283351; IPI with NCB2 PMID:18467557; IPI with NCB2 PMID:18719252; IPI with SPT15 PMID:37968396; 3 more
- KRE29: enables, IPI with NSE5 PMID:14690591; IPI with NSE5 PMID:18719252; IPI with NSE5 PMID:37968396
- NSA1: enables, IPI with NOG1 PMID:16429126; IPI with NOG1 PMID:16888624; IPI with NOG1 PMID:19737519; IPI with NOG1 PMID:23045392; 2 more
- RAD16: enables, IPI with RAD7 PMID:11805837; IPI with RAD7 PMID:16675952; IPI with RAD7 PMID:37968396; IPI with RAD7 PMID:9268290
- YGR054W: enables, IPI with PRT1 PMID:31454312; IPI with PRT1 PMID:37968396
- ERP6: enables, IPI with ERV25 PMID:18467557; IPI with ERP4 PMID:18467557; IPI with ERP1 PMID:31454312; IPI with ERV25 PMID:37968396; 2 more
- ORC2: enables, IPI with ORC6 PMID:16429126; IPI with ORC5 PMID:16429126; IPI with ORC3 PMID:16429126; IPI with ORC6 PMID:17825065; 7 more
- CGR1 (Cgr1p): enables, IPI with NUG1 PMID:16429126; IPI with NSA2 PMID:16429126; IPI with EBP2 PMID:18467557; IPI with NUG1 PMID:18467557; 5 more
- VTC4: enables, IPI with PIN3 PMID:19841731
- RTT102: enables, IPI with SWI3 PMID:14660704; IPI with STH1 (occurs in RSC-type complex) PMID:14660704; IPI with STH1 (occurs in RSC-type complex) PMID:14729968; IPI with SWI3 PMID:15506919; 4 more
- SPP381: enables, IPI with PRP38 PMID:16429126; IPI with PRP38 PMID:18719252; IPI with PRP38 PMID:37968396
- GIS2: enables, IPI with PAB1 PMID:11805837; IPI with PAB1 PMID:16429126
- PDS1: enables, IPI with ESP1 PMID:18719252; IPI with ESP1 PMID:28146474
- ACM1: enables, IPI with CDH1 PMID:21460798
- FIN1: enables, IPI with GLC7 PMID:10688190; IPI with GLC7 PMID:11805837; IPI with CLB2 PMID:22078879; IPI with CDC14 PMID:22078879; 1 more
- UBC8: enables, IPI with IPA1 (has input IPA1) PMID:29519818
- SUB1: enables, IPI with RNA15 PMID:11389848
- ASK1: enables, IPI with DAD2 (occurs in DASH complex) PMID:10688190; IPI with DAD2 (occurs in DASH complex) PMID:15640796; IPI with DAD2 (occurs in DASH complex) PMID:18719252; IPI with CLB2 PMID:22078879; 2 more
- TIM22: enables, IPI with TIM21 PMID:17099692
- MOB2: enables, IPI with CBK1 PMID:11805837; IPI with CBK1 PMID:12972564; IPI with CBK1 PMID:20489023; IPI with CBK1 PMID:25966461; 1 more
- PMT2: enables, IPI with PMT1 PMID:12551906; IPI with PMT5 PMID:12551906; IPI with PMT1 PMID:31285605; IPI with PMT1 PMID:37968396
- MAS1: enables, IPI with MAS2 PMID:11470436; IPI with MAS2 PMID:16429126; IPI with MAS2 PMID:37968396; IPI with MAS2 PMID:9299349
- FCY2 (purine-cytosine permease): enables, IPI with SND3 PMID:16093310; IPI with SND3 PMID:18467557
- PEX21: enables, IPI with PEX7 PMID:10688190; IPI with PEX7 PMID:11283351; IPI with PEX7 PMID:18719252; IPI with POT1 PMID:23812376; 4 more
- VPS15: enables, IPI with GPA1 PMID:16839886; IPI with VPS34 PMID:20489023; IPI with VPS34 PMID:24165940; IPI with VPS34 PMID:37968396
- CTF8: enables, IPI with DCC1 PMID:11389843; IPI with RFC5 PMID:11389843; IPI with RFC3 PMID:11389843; IPI with RFC4 PMID:11389843; 10 more
- ARK1: enables, IPI with ABP1 PMID:11668184; IPI with ABP1 PMID:11743162; IPI with ABP1 PMID:14668868; IPI with ABP1 PMID:14737190; 5 more
- FKH2: enables, IPI with CDC5 PMID:17122856
- RHO5: enables, IPI with TRR1 PMID:11805837; IPI with TRR1 PMID:18216266
- RIB1: enables, IPI with YPR172W PMID:11283351; IPI with YPR172W PMID:37968396
- FMP48: enables, IPI with HIS4 PMID:11805837; IPI with HIS4 PMID:20489023; IPI with TOR1 PMID:20489023; IPI with CDC14 PMID:20489023
- BCH1: enables, IPI with CHS6 PMID:16429126; IPI with CHS5 PMID:16429126; IPI with ARF1 PMID:16498409; IPI with BCH2 PMID:16498409; 14 more
- CLB2: enables, IPI with CKS1 PMID:10688190; IPI with CKS1 PMID:11805837; IPI with ASK1 PMID:22078879; IPI with SLI15 PMID:22078879; 7 more
- BNA5: enables, IPI with RSP5 PMID:16606443
- MDS3: enables, IPI with CDC25 PMID:16429126; IPI with CDC25 PMID:19841731; IPI with CDC25 PMID:37968396
- YAK1: enables, IPI with HRT1 PMID:10688190; IPI with HRT1 PMID:14690591
- RAD9: enables, IPI with RAD53 PMID:10688190; IPI with RAD53 PMID:11846567; IPI with RAD53 PMID:15755447; IPI with RAD53 PMID:17299042; 5 more
- PSF3: enables, IPI with PSF2 PMID:14690591; IPI with MCM5 PMID:16429126; IPI with PSF2 PMID:16990792; IPI with PSF2 PMID:19661920; 1 more
- BNR1: enables, IPI with FUS1 PMID:11743162; IPI with MYO3 PMID:11743162; IPI with MYO5 PMID:11743162; IPI with HOF1 PMID:11743162; 8 more
- BUB3: enables, IPI with BUB1 PMID:10688190; IPI with MAD3 PMID:10688190; IPI with BUB1 PMID:10704439; IPI with MAD3 PMID:10704439; 19 more
- GCD1: enables, IPI with SUI3 PMID:16429126; IPI with GCD6 PMID:16429126; IPI with SUI3 PMID:24852487; IPI with GCD6 PMID:24852487; 2 more
- TIF2: enables, IPI with TIF4631 PMID:10480875; IPI with TIF4631 PMID:11805837; IPI with HSC82 PMID:15766533; IPI with TIF4631 PMID:16429126; 4 more
- RPS10B: enables, IPI with GCN1 PMID:25437641
- LDB7: enables, IPI with STH1 PMID:16204215; IPI with ARP9 PMID:16204215; IPI with RSC3 PMID:16204215; IPI with STH1 PMID:37968396
- DUG3 (glutamine amidotransferase subunit DUG3): enables, IPI with DUG2 PMID:11283351; IPI with DUG2 PMID:16429126; IPI with DUG2 PMID:22277648; IPI with DUG2 PMID:37968396
- REV1: enables, IPI with REV7 PMID:18242152; IPI with POL32 PMID:19487673; IPI with POL32 PMID:24465179
- ARX1: enables, IPI with REI1 PMID:16429126; IPI with ALB1 PMID:17652132; IPI with REI1 PMID:18467557; IPI with NPL3 PMID:21852791; 9 more
- SCC2: enables, IPI with SCC4 (occurs in chromosome) PMID:10882066; IPI with SCC4 (occurs in chromosome) PMID:16429126; IPI with SCC4 (occurs in chromosome) PMID:37968396
- RPN5: enables, IPI with CSN9 (occurs in proteasome regulatory particle, lid subcomplex) PMID:10688190; IPI with CSN9 (occurs in proteasome regulatory particle, lid subcomplex) PMID:11595789; IPI with RPN11 PMID:11742986; IPI with RPN9 PMID:11742986; 33 more
- SEN34: enables, IPI with SEN15 PMID:37968396; IPI with SEN15 PMID:9200603
- NMA1: enables, IPI with NMA2 PMID:10688190; IPI with NMA2 PMID:16429126; IPI with NMA2 PMID:18719252; IPI with NMA2 PMID:31454312; 1 more
- YER097W: enables, IPI with PDR5 PMID:23831759
- YAE1: enables, IPI with LTO1 PMID:14690591; IPI with LTO1 PMID:16429126; IPI with LTO1, RLI1 PMID:23318452; IPI with LTO1 PMID:26182403; 3 more
- TIM9: enables, IPI with TIM10 (occurs in mitochondrion) PMID:11483513
- SER33: enables, IPI with SER3 PMID:10688190; IPI with SER3 PMID:16429126; IPI with SER3 PMID:18719252; IPI with SER3 PMID:31454312; 1 more
- UBP8: enables, IPI with HFI1 PMID:16888622; IPI with HFI1 PMID:21734642; IPI with HFI1 PMID:37968396
- COQ1: enables, IPI with SSA2 PMID:16429126
- CPT1: enables, IPI with EPT1 PMID:18467557; IPI with EPT1 PMID:31454312; IPI with EPT1 PMID:37968396
- HMO1: enables, IPI with ELG1 PMID:24473148
- MAD3: enables, IPI with BUB3 PMID:10688190; IPI with CDC20 PMID:10704439; IPI with BUB3 PMID:10704439; IPI with MAD2 PMID:10704439; 9 more
- UBA1: enables, IPI with SER1 PMID:11805837; IPI with SER1 PMID:37968396
- TOP2 (DNA topoisomerase 2): enables, IPI with PKC1 PMID:16364307
- EMW1: enables, IPI with UniProtKB:P32324 PMID:18467557; IPI with UniProtKB:P32324 PMID:37968396
- GAL83: enables, IPI with SNF1 PMID:10688190; IPI with SNF4 PMID:10688190; IPI with SNF1 PMID:11283351; IPI with SNF1 PMID:11805837; 5 more
- NVJ1: enables, IPI with VAC8 PMID:10888680; IPI with VAC8 PMID:28533415
- HCA4: enables, IPI with ESF1 PMID:14690591; IPI with HAS1 PMID:16429126; IPI with ENP2 PMID:24357410; IPI with BFR2 PMID:24357410; 16 more
- REF2: enables, IPI with GLC7 PMID:10688190; IPI with GLC7 PMID:16429126; IPI with GLC7 PMID:18342605; IPI with GLC7 PMID:20489023; 3 more
- SMD3: enables, IPI with SMB1 PMID:37968396; IPI with SMB1 PMID:9528767
- UBP2 (ubiquitin-specific protease UBP2): enables, IPI with RUP1 PMID:16429126; IPI with RUP1 PMID:18719252; IPI with RSP5 PMID:19920177; IPI with RUP1 PMID:37968396
- MYO3: enables, IPI with VRP1 PMID:10648568; IPI with ARC40 PMID:10648568; IPI with VRP1 PMID:11743162; IPI with BNR1 PMID:11743162; 20 more
- UFD4: enables, IPI with RPT6 PMID:10688918; IPI with RPT6 PMID:16429126; IPI with UFD2 PMID:17890322; IPI with MGT1 PMID:19164530
- DNA2: enables, IPI with RFA1 PMID:16429126; IPI with RFA1 PMID:20811460; IPI with MET18 PMID:22678362; IPI with RFA1 PMID:37968396; 1 more
- CSM4: enables, IPI with MPS3 PMID:18585352
- CCP1: enables, IPI with CYC1 PMID:15071191; IPI with CYC1 PMID:15339156; IPI with CYC1 PMID:17146057; IPI with CYC1 PMID:24726731
- RAD18: enables, IPI with RAD6 PMID:10688190; IPI with RAD6 PMID:18485869; IPI with RAD6 PMID:21179020; IPI with RAD6 PMID:37968396
- CKB2: enables, IPI with CKA1 PMID:10688190; IPI with CKA2 PMID:10688190; IPI with CKB1 PMID:10688190; IPI with CKA1 PMID:11805837; 15 more
- BLS1: enables, IPI with CNL1 PMID:23547030; IPI with CNL1 PMID:37968396
- THP1: enables, IPI with CDC31 PMID:15311284; IPI with SEM1 PMID:22343721; IPI with CDC31 PMID:22343721
- WHI3: enables, IPI with SSA2 PMID:16429126; IPI with WHI4 PMID:31454312; IPI with SSA2 PMID:37968396; IPI with WHI4 PMID:37968396
- RRD1: enables, IPI with SIT4 PMID:15150670; IPI with SIT4 PMID:16429126; IPI with PSY2 PMID:16429126; IPI with SIT4 PMID:21179020; 2 more
